microRNA set: HASPIN
Species: Homo sapiens
Database: miEAA, miRTarBase mature

microRNAs (61):
- hsa-let-7a-5p
- hsa-let-7b-5p
- hsa-let-7c-5p
- hsa-let-7d-5p
- hsa-let-7e-5p
- hsa-let-7f-5p
- hsa-let-7g-5p
- hsa-let-7i-5p
- hsa-miR-1225-3p
- hsa-miR-1233-3p
- hsa-miR-1247-3p
- hsa-miR-1301-3p
- hsa-miR-1827
- hsa-miR-192-5p
- hsa-miR-193b-3p
- hsa-miR-202-3p
- hsa-miR-215-5p
- hsa-miR-219b-3p
- hsa-miR-25-5p
- hsa-miR-302f
- hsa-miR-3160-3p
- hsa-miR-3190-5p
- hsa-miR-3613-3p
- hsa-miR-3650
- hsa-miR-3675-3p
- hsa-miR-3926
- hsa-miR-3929
- hsa-miR-3940-3p
- hsa-miR-4458
- hsa-miR-4478
- hsa-miR-4487
- hsa-miR-4500
- hsa-miR-455-3p
- hsa-miR-4649-3p
- hsa-miR-4684-5p
- hsa-miR-4722-5p
- hsa-miR-4768-3p
- hsa-miR-4786-5p
- hsa-miR-4790-3p
- hsa-miR-485-5p
- hsa-miR-548c-3p
- hsa-miR-548s
- hsa-miR-5571-5p
- hsa-miR-558
- hsa-miR-6499-3p
- hsa-miR-6516-5p
- hsa-miR-658
- hsa-miR-665
- hsa-miR-6746-5p
- hsa-miR-6771-3p
- hsa-miR-6771-5p
- hsa-miR-6808-5p
- hsa-miR-6849-3p
- hsa-miR-6884-5p
- hsa-miR-6888-5p
- hsa-miR-6893-5p
- hsa-miR-7160-5p
- hsa-miR-7162-3p
- hsa-miR-93-3p
- hsa-miR-940
- hsa-miR-98-5p
